# microtubule anchoring at mitotic spindle pole body

Organism: Schizosaccharomyces pombe
Source: Gene Ontology annotations
Aspect: biological process
Evidence codes: IBA biological aspect of ancestor; IDA direct assay; IGI genetic interaction; IMP mutant phenotype

Any process in which a microtubule is maintained in a specific location in a cell by attachment to a mitotic spindle pole body. Microtubules attach to spindle pole bodies at the minus end.

Genes annotated directly (4):
- klp2 (kinesin-14 family minus-end directed microtubule motor Klp2): involved in, IGI with pkl1 PMID:29167352
- msd1 (microtubule-anchoring factor Msd1): involved in, IDA PMID:25987607; IMP PMID:25987607
- pkl1 (kinesin-14 family minus-end directed microtubule motor Pkl1): involved in, IDA PMID:25987607; IMP PMID:25987607; IMP PMID:29167352
- wdr8 (WD repeat-containing protein): involved in, IDA PMID:25987607; IMP PMID:25987607; IBA

Complexes and other annotated entities (1):
- MWP complex: involved in, IDA PMID:25987607

Identifier: GO:1990810
Parent terms: is a microtubule anchoring at spindle pole body; is a microtubule cytoskeleton organization involved in mitosis; part of mitotic spindle assembly
